Compound: iprindole
Species: Homo sapiens
Database: DrugCentral

Targets (4):
- HRH1 (histamine receptor H1): pKi 6.921; gpcr
- SLC6A2 (solute carrier family 6 member 2): pKi 5.899; transporter
- SLC6A3 (solute carrier family 6 member 3): pKi 5.185; transporter
- SLC6A4 (solute carrier family 6 member 4): pKi 5.79; transporter
